Pathway: Pimethixene H1-Antihistamine Action
Species: Rattus norvegicus
Database: SMPDB, Enrichment Map gene sets
Identifier: SMP0062886
Note: members projected from human orthologs

Genes (7):
Prkcb, Gnb1, Nfkb1, Plcb1, Itpr1, Gnaq, Hrh1
